Compound: Kinome_1078
Species: Homo sapiens
Database: DSigDB
Evidence: kinase inhibitor profiling, Roche panel

Targets (7):
- CDK7 (cyclin dependent kinase 7): Ki 12.5893 nM
- CDK5 (cyclin dependent kinase 5): Ki 6.30957 nM
- GSK3B (glycogen synthase kinase 3 beta): Ki 2.51189 nM
- MAPK1 (mitogen-activated protein kinase 1): Ki 12.5893 nM
- CDK2 (cyclin dependent kinase 2): Ki 3.16228 nM
- CLK4 (CDC like kinase 4): Ki 10.0 nM
- CDK1 (cyclin dependent kinase 1): Ki 3.98107 nM
